Rpa1 (replication protein A1)
Mus musculus, TransmiR v3, ChIP-seq

Level 1: binding at a predicted promoter (27):
mmu-mir-101c, mmu-mir-12191, mmu-mir-12195, mmu-mir-12197, mmu-mir-138-2, mmu-mir-1893, mmu-mir-1945, mmu-mir-26a-2, mmu-mir-3076, mmu-mir-3964, mmu-mir-5104b, mmu-mir-5108, mmu-mir-5119, mmu-mir-5121, mmu-mir-5136, mmu-mir-546, mmu-mir-5615-1, mmu-mir-5627, mmu-mir-6236, mmu-mir-692-3, mmu-mir-6921, mmu-mir-6922, mmu-mir-6930, mmu-mir-7023, mmu-mir-7094-1,
mmu-mir-7666, mmu-mir-8107

Level 2: binding at a promoter supported by high-throughput data (41):
- mmu-mir-101a
- mmu-mir-101b
- mmu-mir-1191a
- mmu-mir-1894
- mmu-mir-1904
- mmu-mir-1938
- mmu-mir-1957a
- mmu-mir-1982
- mmu-mir-3064
- mmu-mir-3066
- mmu-mir-3084-2
- mmu-mir-320
- mmu-mir-3473g
- mmu-mir-423
- mmu-mir-491
- mmu-mir-5114
- mmu-mir-5122
- mmu-mir-5130
- mmu-mir-5133
- mmu-mir-5134
- mmu-mir-582
- mmu-mir-6913
- mmu-mir-6928
- mmu-mir-6945
- mmu-mir-6965
- mmu-mir-7006
- mmu-mir-7008
- mmu-mir-7036a
- mmu-mir-7036b
- mmu-mir-7045
- mmu-mir-7067
- mmu-mir-7069
- mmu-mir-707
- mmu-mir-7079
- mmu-mir-7081
- mmu-mir-7082
- mmu-mir-7116
- mmu-mir-7650
- mmu-mir-7670
- mmu-mir-7a-1
- mmu-mir-8114
